Compound: raltitrexed
Species: Homo sapiens
Database: DrugCentral

Targets (6):
- DHFR (dihydrofolate reductase): pIC50 4.678; enzyme
- FOLR1 (folate receptor alpha): pIC50 7.82; membrane receptor
- FOLR2 (folate receptor beta): pIC50 7.66; membrane receptor
- SLC19A1 (solute carrier family 19 member 1): pIC50 8.2; transporter
- SLC46A1 (solute carrier family 46 member 1): pIC50 7; transporter
- TYMS (thymidylate synthetase): pIC50 6.59; enzyme
